microRNA set: regulation of chemokine (C-X-C motif) ligand 1 production (GO:2000338)
Species: Mus musculus
Database: miEAA, GO Annotations indirect mature

microRNAs (5):
- mmu-miR-124-3p
- mmu-miR-150-5p
- mmu-miR-203-3p
- mmu-miR-31-5p
- mmu-miR-489-3p
